# ZFP90 (ZFP90 zinc finger protein)

Organism: Homo sapiens
Source: ChEA3 tissue library, ovary
Content: genes co-expressed with the factor in samples of this tissue

Co-expressed genes (300):
ADAM5, RPL7P42, RP11-477L16.2, C16orf90, RPS12P28, RP11-375N9.2, RP11-419C19.3, PAICSP4, ATF4P1, ATF4P2, AC097721.1, RP11-325E14.2, RP11-11M20.2, SRRM1P3, RP5-916O11.3, CTC-260E6.12, RPL23AP52, PHOX2B, HSPD1P6, SDHCP2, RNASE7, RP11-178C3.6, KRT18P61, TMED10P1, SP7,
UBE2L5, HSFY1, ATP5MC2P4, TULP1, AC107982.4, RP11-367E12.4, RPL18AP16, ANP32BP3, HMGB4, PAX1, ZNF579, P2RY14, CAAP1, RP11-603J24.7, SMPX, RP11-281O15.2, RP11-1275J23.3, RP11-428O23.1, VDAC1P2, THEM5, SGF29, HNRNPRP1, SIGLEC16, ZNF883, AP000687.1,
ZMYND12, SPATA46, FXNP2, RP11-552F3.12, RP5-1166A24.1, VIT, ZNF428, ANXA2P2, RP11-805F19.4, PCDHB10, CTD-2179L22.1, CTD-2647E9.1, OR2D3, RP11-9E13.4, RP13-93L13.2, GTF2IP1, FAM204BP, ZNF492, RP11-403F21.4, RP11-747H12.5, CPNE9, RNF148, RPS3P7, RP11-81B10.2, RP11-235P11.1,
RPL6P25, RP11-69M1.4, SERBP1P3, OR1AA1P, RPL23AP30, CTD-2207O23.12, PCDH12, ST13P3, C22orf46P, RP11-114H24.4, RP11-117N2.2, RP5-1092L12.2, HPGDS, IGHV5-78, ZNF585A, ESYT3, SOCS5P4, IGHV3-42, PIK3IP1, UHRF2P1, OR1J1, CBX3P9, RP11-462D18.2, RP11-142C4.5, GPR63,
ACTL6B, RP11-846F4.6, RP11-492I2.1, TEN1-CDK3, RP11-12A20.10, SH3GL1P2, RP11-159H10.1, RGR, KRT8P33, RAB42, INPP5K, RP11-526D8.11, RPS2P32, AP3S2, RPS3AP35, TMEM106A, CTD-2501B8.1, ITGA10, SETBP1, RP11-438J1.1, ABCB10P3, ALPK1, LL0XNC01-131B10.2, OR51R1P, RORB,
SPDYA, RP11-460G11.2, NFKBID, SENP2, RP11-49I11.2, BCLAF1, TRMT11, RP13-130D24.1, RP11-510I6.2, HAUS6P3, RPL29P33, KIF9, SMIM21, MT1A, BMI1, RP4-539M6.19, GP1BB, ING2, GS1-114I9.3, GAB2, LL0XNC01-116E7.1, C21orf58, CABP7, CSRNP2, AACS,
OPRK1, CFAP107, AC073135.8, CICP6, SYT17, PRSS35, RP11-29H23.5, CTD-2014B16.1, MAML1, RP3-337H4.6, KRT8P32, AC110299.5, PCDH11Y, MYLKP1, VSIG10L, RP11-195E2.1, CTLA4, DAQB-331I12.15, ARL10, EPM2A, CYP2T1P, RPS3AP33, RP11-264F23.1, NAT10, HMGB2P1,
CTC-329H14.1, NRBF2P5, FAM135B, SHLD1, ALDH1L2, TRIM45, PYROXD2, GPR82, ATL1, SQOR, CEACAMP1, KRT18P24, DCAF16, IMMP1L, RP11-430L17.1, PRND, MS4A10, RP11-489M13.1, NBPF2P, NAPEPLD, UVRAG, FSTL4, RP11-571F15.2, MED15P9, CTD-2270N23.1,
ZBTB35, CFAP70, PRRG4, ZNF718, RAP1BP1, UBOX5, PRDX3P1, TFDP2, MSH6, CD40LG, AC016894.1, LYG1, TUBB6, RP11-290L1.4, KRT8P2, TIPE3, RPL23AP82, SYT6, SURF2, R3HCC1, LURAP1, MYH3, BTK, RP11-57B24.1, GPATCH2L,
TSLIG3C, JARID2, EIF4A1P7, ODAPH, RP11-484L7.1, RP4-714D9.4, SERPINA10, GM2A, SH3PXD2A, IGHV3OR16-15, RSL24D1P1, RP11-471B18.1, TIAL1, SLC25A28, POLR3D, ABC13-47656900H15.1, RP3-382I10.3, CHMP7, RP11-166B2.1, AKAP5, THOC6, AGGF1P2, SNX29P2, RUNX1T1, KCNMB2,
CACNG5, SMIM20, FAM90A20, EML1, PPIL3, RP11-701H24.9, RP3-354N19.3, SYN1, SNTB2, HMGN2P15, CSNK1A1, MTND6P4, ADAMTS7P1, TRIM21, ZNF106, RP11-154D6.2, KIAA0408, LL0XNC01-221F2.2, MAP3K6, PSG3, ZNF239, CHGB, RABGAP1, CDK11A, DAOA,
RP11-1396O13.2, PCBP3, KRT18P38, AC010150.1, TFAP2E, SULT1A1, MNX1, SPAAR, SPATA1, ZP3, SS18L2, CCDC39, RP11-781E19.1, SLC36A4, EMSY, KRT8P14, PKP1, SCN3B, KNTC1, TAFA5, CYP2A7, BAG4, TENT4B, ZNF415, CMKLR1
